Organism: Mus musculus
Source: miEAA, miRTarBase mature

microRNAs (3):
mmu-miR-1970 mmu-miR-2136 mmu-miR-668-3p

microRNA set: Rcn3
